# poly(A)+ mRNA export from nucleus (GO:0016973)

Organism: Saccharomyces cerevisiae
Source: YeastEnrichr library GO Biological Process 2018
Set type: genes annotated to a Gene Ontology biological process

Genes (38):
- CSL4 (exosome non-catalytic core subunit CSL4)
- DBP5 (ATP-dependent RNA helicase DBP5)
- DIS3 (exosome catalytic subunit DIS3)
- ENP1 (snoRNA-binding rRNA-processing protein ENP1)
- GBP2 (single-stranded telomeric DNA-binding/mRNA-binding protein)
- GLE1 (nucleoporin GLE1)
- GLE2 (RNA export factor GLE2)
- HRB1 (mRNA-binding protein)
- MEX67 (Mex67p)
- MLP1 (Mlp1p)
- MLP2 (Mlp2p)
- MTR2 (Mtr2p)
- MTR4 (ATP-dependent RNA helicase MTR4)
- NAB2 (mRNA-binding protein NAB2)
- NEW1 (New1p)
- NIC96 (linker nucleoporin NIC96)
- NSP1 (FG-nucleoporin NSP1)
- NUP1 (FG-nucleoporin NUP1)
- NUP116 (FG-nucleoporin NUP116)
- NUP133 (Nup133p)
- NUP145 (nucleocytoplasmic transporter NUP145)
- NUP159 (FG-nucleoporin NUP159)
- NUP2 (nucleoporin NUP2)
- NUP42 (FG-nucleoporin NUP42)
- NUP49 (FG-nucleoporin NUP49)
- NUP60 (FG-nucleoporin NUP60)
- PIN4 (Pin4p)
- RRP43 (exosome non-catalytic core subunit RRP43)
- RSP5 (NEDD4 family E3 ubiquitin-protein ligase)
- SPN1 (transcription factor SPN1)
- SPT6 (chromatin-remodeling histone chaperone SPT6)
- SRM1 (Ran guanyl-nucleotide exchange factor)
- SSL2 (TFIIH/NER complex ATPase/helicase subunit SSL2)
- SUS1 (Sus1p)
- THO1 (Tho1p)
- THP1 (Thp1p)
- YJR084W (uncharacterized protein)
- YRA2 (Yra2p)
